Organism: Mus musculus
Source: Rat Genome Database disease ontology annotations
Evidence codes: IEP expression pattern; ISO sequence orthology

Genes annotated directly (5):
- Crlf2 (cytokine receptor-like factor 2): ISO PMID:26095319
- Csta2 (cystatin A family member 2): IEP PMID:27779422; ISO PMID:27779422
- Glcci1 (glucocorticoid induced transcript 1): treatment, ISO PMID:30256538
- Spink5 (serine peptidase inhibitor, Kazal type 5): IEP PMID:27779422; ISO PMID:27779422
- Tslp (thymic stromal lymphopoietin): ISO PMID:26095319

Disease: eosinophilic chronic rhinosinusitis
This disease is a type of chronic inflammation of the nasal passages and sinuses characterized by the presence of high levels of eosinophils, white blood cells that play a role in allergic reactions.
Identifier: DOID:9009382
Synonyms: ECRS
Parent terms: is a Chronic Rhinosinusitis
